Gene set: limb development
Species: Homo sapiens
Database: Harmonizome dataset GO Biological Process Annotations 2015
Description: The process whose specific outcome is the progression of a limb over time, from its formation to the mature structure. A limb is an appendage of an animal used for locomotion or grasping. Examples include legs, arms or some types of fin. (Gene Ontology, GO_0060173)
Link: http://amigo.geneontology.org/amigo/term/GO:0060173
Set type: biological process

Genes (19):
- COMP (cartilage oligomeric matrix protein)
- BMPR2 (bone morphogenetic protein receptor type 2)
- SALL1 (spalt like transcription factor 1)
- NR2F2 (nuclear receptor subfamily 2 group F member 2)
- RAX (retina and anterior neural fold homeobox)
- IFT122 (intraflagellar transport 122)
- IFT172 (intraflagellar transport 172)
- RC3H2 (ring finger and CCCH-type domains 2)
- MEOX2 (mesenchyme homeobox 2)
- GREM1 (gremlin 1, DAN family BMP antagonist)
- LNPK (lunapark, ER junction formation factor)
- SMOC1 (SPARC related modular calcium binding 1)
- CHD7 (chromodomain helicase DNA binding protein 7)
- LRP4 (LDL receptor related protein 4)
- INTU (inturned planar cell polarity protein)
- NOG (noggin)
- MED31 (mediator complex subunit 31)
- BBS7 (Bardet-Biedl syndrome 7)
- RARA (retinoic acid receptor alpha)
